Castor fiber: curated Gene Ontology annotations
Source: UniProt-GOA
Evidence codes: ISS sequence or structural similarity

sarcoplasm (cellular component, GO:0016528)
- MB (Myoglobin): located in, ISS

nitrite reductase activity (molecular function, GO:0098809)
- MB: enables, ISS

oxygen carrier activity (molecular function, GO:0005344)
- MB: enables, ISS

peroxidase activity (molecular function, GO:0004601)
- MB: enables, ISS

removal of superoxide radicals (biological process, GO:0019430)
- MB: involved in, ISS
